Organism: Mus musculus
Source: SMPDB, Enrichment Map gene sets
Note: members projected from human orthologs

Genes (4):
- Scn5a (sodium channel, voltage-gated, type V, alpha)
- Snta1 (syntrophin, acidic 1)
- Sntb1 (syntrophin, basic 1)
- Sntb2 (syntrophin, basic 2)

Pathway: Fosphenytoin (Antiarrhythmic) Metabolism Pathway
Identifier: SMP0000618
